actn1
Homo sapiens, Harmonizome dataset GeneRIF Biological Term Annotations

actinin, alpha 1. Alpha actinins belong to the spectrin gene superfamily which represents a diverse group of cytoskeletal proteins, including the alpha and beta spectrins and dystrophins. Alpha actinin is an actin-binding protein with multiple roles in different cell types. In nonmuscle cells, the cytoskeletal isoform is found along microfilament bundles and adherens-type junctions, where it is involved in binding actin to the membrane. In contrast, skeletal, cardiac, and smooth muscle isoforms are localized to the Z-disc and analogous dense bodies, where they help anchor the myofibrillar actin filaments. This gene encodes a nonmuscle, cytoskeletal, alpha actinin isoform and maps to the same site as the structurally similar erythroid beta spectrin gene. Three transcript variants encoding different isoforms have been found for this gene. [provided by RefSeq, Jul 2008] (NCBI Entrez Gene Database, 87)

Set type: biological term
Association: gene-biological term associations from literature-supported statements describing functions of genes
Measurement: association by literature curation

Genes (4):
- ACTN1 (actinin alpha 1)
- ARF6 (ARF GTPase 6)
- CALD1 (caldesmon 1)
- VCL (vinculin)
